Structure: ABprappap
Species: Caenorhabditis elegans
Database: WormBase anatomy annotations
Description: embryonic cell
Identifier: WBbt:0006220
Parent terms: is a embryonic cell

Genes expressed here (5):
- egl-18 (Putative transcription factor egl-18): WBPaper00004833
- elt-6 (Transcription factor elt-6): WBPaper00040986; WBPaper00004833
- hcp-3 (Histone H3-like centromeric protein hcp-3): uncertain, WBPaper00005281
- hlh-2 (Helix-loop-helix protein hlh-2): WBPaper00002826
- ten-1 (EGF-like domain-containing protein;Teneurin-1;Tox-GHH domain-containing protein): WBPaper00025239

Genes expressed here: WBPaper00040986 (32):
- C25D7.10 (TPT domain-containing protein)
- cdc-5L (Cell division cycle 5-like protein)
- ceh-21 (Homeobox protein ceh-21)
- ceh-41 (Homeobox domain-containing protein)
- ceh-43 (Homeobox domain-containing protein;Homeobox protein ceh-43)
- dhhc-10 (Palmitoyltransferase)
- die-1 (C2H2-type domain-containing protein)
- dpl-1 (Transcription factor dpl-1)
- eef-1A.1 (Elongation factor 1-alpha)
- egl-27 (Egg-laying defective protein 27;GATA-type domain-containing protein)
- elt-1 (GATA-type domain-containing protein;Transcription factor elt-1)
- eor-1 (C2H2-type domain-containing protein;Zinc finger protein)
- lin-26 (Transcription factor lin-26)
- lir-2 (C2H2-type domain-containing protein)
- madf-10 (MADF domain-containing protein)
- mir-57 (ncRNA)
- moe-3 (CCCH-type zinc finger protein moe-3)
- nfyb-1 (Nuclear transcription factor Y subunit nfyb-1)
- nhr-171 (Nuclear receptor domain-containing protein)
- nhr-23 (Nuclear hormone receptor family member nhr-23)
- nhr-25 (Nuclear hormone receptor family member nhr-25)
- nob-1 (Homeobox protein nob-1)
- pax-3 (Paired box protein 3 homolog)
- pbrm-1 (Bromo domain-containing protein;HMG box domain-containing protein)
- pgp-3 (Multidrug resistance protein pgp-3)
- pha-4 (Defective pharyngeal development protein 4)
- R144.3 (C2H2-type domain-containing protein)
- rbm-26 (C3H1-type domain-containing protein;RRM domain-containing protein)
- saeg-2 (Suppressor of activated egl-4 protein 2)
- sma-9 (Transcription factor sma-9)
- sup-37 (C2H2-type domain-containing protein)
- T22C8.3 (C2H2-type domain-containing protein)
